# Cytomegaloviral pneumonia

Organism: Homo sapiens
Source: DisGeNET, all sources
Class: Disease or Syndrome

Score below 0.1, mostly text-mined (6):
CEL, IL6, SLC27A5, SLC27A4, ISYNA1, PARP9

UMLS: C0276253
